Organism: Homo sapiens
Source: Harmonizome dataset GO Molecular Function Annotations 2025
Set type: molecular function
Association: gene-molecular function associations from curated gene annotations
Measurement: association by literature curation

Genes (27):
ART3, ART4, ART5, PARP1, PARP10, PARP11, PARP12, PARP14, PARP15, PARP16, PARP2, PARP3, PARP4, PARP6, PARP8, PARP9, SIRT1, SIRT2, SIRT3, SIRT4, SIRT5, SIRT6, TIPARP, TNKS, TNKS2,
TSPAN32, ZC3HAV1

Set: NAD+ poly-ADP-ribosyltransferase activity
Link: http://amigo.geneontology.org/amigo/term/GO:0003950
